ZSCAN21 (zinc finger and SCAN domain containing 21)
Homo sapiens, ChEA3, GTEx co-expression library

Content: the 300 genes whose expression follows the factor's most closely across GTEx samples

Co-expressed genes (300):
PCGF6 DDX19A BRF2 MCPH1 THAP1 WDCP ZNF197 ZCCHC4 RIOK2 ICE1 HMGN3-AS1 COA7 ZNF778 TRIM32 ZNF70 ALKBH8 E2F6 TYW2 RNASEH1 FAM185A ZNF322 NUFIP1 ABRAXAS2 PET117 RRP15
UTP11 KPNA1 TIMM23B UBE3A ASNSD1 PLAA TATDN1 UBIAD1 KBTBD4 TRMT61B KRR1 MNAT1 TSR1 DNAJC24 IPO7 PTCD1 APOOL ATF1 TMEM186 ZNF485 RWDD2B ADSL PDCD2L KPNA3 UBE3C
KLHL27 NEDD4 ZNF79 DHX29 TTF1 ZNF805 ZNF84 NAA30 NARS2 TANGO6 PURA SYNC OGFOD1 HOXC10 INTS12 AP4E1 CUL5 ZNF383 TTC33 RPAP3 MTERF3 KANSL2 MRPL9 ZC3HC1 NHEJ1
PRKRA CLIP1 TAF3 RAD23A SRFBP1 UFSP1 CEBPZ NFIC MEMO1 PARS2 ECPAS THRAP3 DET1 GCFC2 CBLL1 RRS1 PRPF18 AIMP2 SNORA31B SATL1 MED20 KPNA4 THTPA PITPNA-AS1 ALKBH1
CSDE1 CDC5L USO1 PYGO1 GIN1 KEAP1 ZNF527 ZNF501 ANAPC10 TSTD2 RRN3 MYNN AMOTL1 EEF1AKMT1 GPN3 SNHG21 SIX4 ABCF2 GNPAT RAB30-DT PHF20 ZBTB38 UBXN2A BCL2L13 FASTKD2
MRPS17 TFB2M NSMCE2 BOD1 WBP4 ZSCAN20 RPUSD2 USP39 CLCC1 CCDC127 EIF3C ZNF619 RPF2 C5orf22 USP38 RWDD4 NAF1 RP9 GTPBP8 PAIP1 HEXIM2 USF3 ALKBH3 GEMIN5 SETD7
TRAPPC2B COPS2 SMG1P5 ZRANB1 RPAP1 FHL3 RPUSD4 RSL1D1 SLC7A6OS UBFD1 GEMIN2 TBX15 HOXC9 PRKAB2 TWNK ZNG1B PRKAR2A PYROXD1 POLR3D TBCE DPH3 ZBTB6 TIMM9 ASB2 MMAA
MAVS PSMC1 ZNF879 AIMP1 ZNF579 WDR70 HGH1 TAF12-DT CDC37L1 ZNF790 ZNF71 CUL4A ABRAXAS1 STRN3 ERCC4 METTL15 CDV3 BECN1 ALG11 NEU3 FAM133B USP9X UTP23 MED1 EGLN1
EPM2A DYM CCDC43 PTCD2 MAP3K20 CASP8AP2 WDR89 MRPL58 BYSL NOP14 PUS3 EIF2S1 CNOT4 MRM3 FASTKD5 PDAP1 LRRC47 PSMA7 AIRIM AMER1 ZDHHC4 MBTPS2 ADCY9 PRIMPOL ZCCHC10
ABCF1 KCTD18 DNAAF10 SVIL TYW1 PSMD7 MRPL36 ABCB10 SDAD1 GPATCH4 ZNF565 MKLN1-AS KIAA1143 EIF3A EIF3J LIPT1 ZYG11B TIMM44 TIMM29 POLR1F ZNF181 TIGD7 NRDE2 UPF2 IP6K3
PHTF2 OPTN PSMC2 TRIAP1 METTL2A UTP4 POLR3GL POPDC1-AS1 ZRANB3 DCAF6 B3GALNT2 POPDC1 ZNF41 RBM34 MRPS18A C22orf39 TMEM233 POLR3E ZC3H10 SRRD NAA50 FYTTD1 ZNF17 IMMP2L METTL22
RYR1 FEM1A TMEM9B-AS1 ZNF526 MRPL46 ZNF480 FAN1 DDX59 RDH14 SRR ELP3 ZXDA ZNF639 PHKA1 MTFMT MRLN GBE1 NDUFAF2 SMIM26 ZNF354C URB2 ASB8 RBM41 UBR3 LBX1
